# fructose biosynthetic process

Organism: Schizosaccharomyces pombe
Source: Gene Ontology annotations
Aspect: biological process
Evidence codes: IBA biological aspect of ancestor

The chemical reactions and pathways resulting in the formation of fructose, the ketohexose arabino-2-hexulose.

Genes annotated directly (1):
- tms1 (hexitol dehydrogenase): involved in, IBA

Identifier: GO:0046370
Synonyms: fructose anabolism; fructose biosynthesis; fructose formation; fructose synthesis
Parent terms: is a fructose metabolic process; is a hexose biosynthetic process
